# anatomical cluster

Organism: Danio rerio
Source: FishEnrichr library Anatomy GeneRIF
Set type: genes linked to the term through PubMed papers that mention both

Genes (256):
actc2, acvrl1, add3a, adgrg6, agr2, ahi1, aldh1a2, aldh8a1, apol1, aqp8a.1, arl6, asic2, asic4a, asic4b, atp1b3a, b3glcta, bbs9, bcl6aa, bhlha15, bhlhe22, bmp2b, bnip3lb, brca2, calr, cav1,
cc2d2a, cd2ap, cd36, cdc42, cdh1, cdh5, cdkn1bb, celsr3, cemip2, chsy1, clint1a, clrn1, cntn1a, col4a5, col4a6, crabp2a, crabp2b, crb1, crip2, cryaa, cxcl12a, cyp11a1.1, cyp11a1.2, cyp1a, cyp21a2,
cyp26a1, cyp26b1, dchs1b, ddx39ab, dld, dnmt1, dre-mir-143-1, dusp6, dzip1l, ehd1b, ehd3, elmo1, elnb, emx2, emx3, epas1b, erbb2, etv4, etv5a, fabp2, fat1a, fdx1, fdx1b, fgf19, fgf4,
fgf5, fgfr2, foxc1a, foxc1b, fras1, frem1a, frem1b, frem2a, frem2b, frem3, frzb, gdf6a, gfap, ghrl, ghsra, gli1, gnb5b, gper1, grk3, grk5, gsdf, guca1c, hand2, hdac1, heg1,
her11, her4.2, hmmr, hnf1ba, hnf4a, hps5, hsf4, id4, igf1, ihha, ihhb, ildr1b, inaa, iqgap2, irx3a, irx3b, irx7, isl1a, itga2b, itga5, jupa, kank2, kcnh6a, kcnn1b, kdm6ba,
kdm6bb, kera, kirrel2, klf2a, kremen1, krit1, leg1.1, leo1, lgr4, lgr6, lnx2a, lnx2b, ltbp3, lum, mdka, mecom, med10, med24, mef2ca, mef2cb, meis1b, mif, mlh1, myb, myd88,
myh7, myo1ea, myo5b, neurog1, nf2b, nkx2.7, nocta, noctb, npas4l, nphp4, nppa, nppb, npr2, nr1h3, nr2e1, nr2e3, nr2f1a, nr5a1a, nr5a2, oc90, opn5, otol1a, otx1, p2rx4a, p4ha2,
paf1, pals1a, pax2a, pax5, pax6b, pax8, pikfyve, pllp, poc1b, ponzr1, popdc2, prox1a, prrx1b, ptf1a, ptgs2a, ptk2ab, rab8a, rac1a, rag1, rbp4, rnf207b, rock2a, scarb2a, scinla, sec13,
sec31a, serpine1, shbg, shox2, slc12a2, slc26a2, slc2a2, smarca4a, snai1b, snapc4, sost, sox10, sox11b, sox2, sox4a, sox9b, sp7, spns2, srgap2, stm, stmn2b, tal1, tbx1, tbx16, tbx5a,
tbxta, tdgf1, tet2, tet3, tgfb3, tlr1, tlr2, tlr3, tlr7, tlr8, tmc1, tmc2a, tmem234, tmsb4x, tnksa, tnksb, trappc11, trpv4, uhrf1, usp40, vdrb, vegfc, vipr2, vps18, vps39,
wnt8a, wt1b, yap1, zeb2a, zeb2b, zic2a
